Organism: Homo sapiens
Source: LncTarD

Negatively regulated targets (1):
- LINC01133 (long independently transcribed non-coding RNA 1133): Oral squamous cell carcinoma, cell metastasis(+);cell migration(+); PMID 30332510

Regulator (lncRNA or gene): GDF15 (growth differentiation factor 15)
